SSH3
Homo sapiens, Harmonizome dataset Pathway Commons Protein-Protein Interactions

slingshot protein phosphatase 3. The ADF (actin-depolymerizing factor)/cofilin family (see MIM 601442) is composed of stimulus-responsive mediators of actin dynamics. ADF/cofilin proteins are inactivated by kinases such as LIM domain kinase-1 (LIMK1; MIM 601329). The SSH family appears to play a role in actin dynamics by reactivating ADF/cofilin proteins in vivo (Niwa et al., 2002 [PubMed 11832213]).[supplied by OMIM, Mar 2008] (NCBI Entrez Gene Database, 54961)

Link: http://www.ncbi.nlm.nih.gov/gene/54961
Set type: interacting protein
Association: protein-protein associations from low-throughput or high-throughput protein-protein interaction data
Measurement: association by data aggregation

Genes (8):
- CFL1 (cofilin 1)
- AURKB (aurora kinase B)
- UBC (ubiquitin C)
- ACTA1 (actin alpha 1, skeletal muscle)
- ACTB (actin beta)
- APP (amyloid beta precursor protein)
- YWHAZ (tyrosine 3-monooxygenase/tryptophan 5-monooxygenase activation protein zeta)
- LIMK1 (LIM domain kinase 1)
